Organism: Rattus norvegicus
Source: Gene Ontology annotations
Aspect: biological process
Evidence codes: IBA biological aspect of ancestor; IEA electronic annotation; IEP expression pattern; ISO sequence orthology; ISS sequence or structural similarity

Genes annotated directly (13):
- Bmp6 (bone morphogenetic protein 6): involved in, ISS; IEA; ISO
- Hamp (hepcidin antimicrobial peptide): acts upstream of or within, ISO | involved in, IBA; ISO
- Tfrc (transferrin receptor): involved in, IEA; ISO
- Slc11a2 (solute carrier family 11 member 2): acts upstream of or within, ISO | involved in, ISO
- Cybrd1 (cytochrome b reductase 1): involved in, ISS; IEA; ISO
- Tfr2 (transferrin receptor 2): acts upstream of or within, ISO | involved in, ISO
- Hmox1 (heme oxygenase 1): involved in, ISO
- Tf (transferrin): involved in, ISO
- Slc40a1 (solute carrier family 40 member 1): acts upstream of or within, ISO | involved in, ISO
- Heph (hephaestin): involved in, ISS; IEA; ISO
- Hfe (homeostatic iron regulator): acts upstream of or within, ISO | involved in, IEP PMID:15082582; ISO
- Picalm (phosphatidylinositol binding clathrin assembly protein): involved in, ISS; ISO
- Tmprss6 (transmembrane serine protease 6): acts upstream of or within, ISO | involved in, IEA; ISO

Genes annotated directly: acts upstream of or within, ISO (21):
- Eif2ak1 (eukaryotic translation initiation factor 2 alpha kinase 1)
- Fech (ferrochelatase)
- Fbxl5 (F-box and leucine-rich repeat protein 5)
- Mir106a (microRNA 106a)
- Btbd9 (BTB domain containing 9)
- B2m (beta-2 microglobulin)
- Slc11a1 (solute carrier family 11 member 1)
- Sod2 (superoxide dismutase 2)
- Ank1 (ankyrin 1)
- Rhag (Rh-associated glycoprotein)
- Htt (huntingtin)
- Epb42 (erythrocyte membrane protein band 4.2)
- Epas1 (endothelial PAS domain protein 1)
- Hyal2 (hyaluronidase 2)
- Mir122 (microRNA 122)
- Rhd (Rh blood group, D antigen)
- Ireb2 (iron responsive element binding protein 2)
- Mir17 (microRNA 17)
- Naglu (N-acetyl-alpha-glucosaminidase)
- Hjv (hemojuvelin BMP co-receptor)
- Neo1 (neogenin 1)

GO term: multicellular organismal-level iron ion homeostasis
A chemical homeostatic process involved in the maintenance of a steady state level of iron within extracellular body fluids, such as blood, xylem or phloem, of a multicellular organism. This is distinct from maintenance of cellular homeostasis, which occurs within a cell.
Identifier: GO:0060586
Synonyms: multicellular organismal iron ion homeostasis
Parent terms: is a monoatomic cation homeostasis; is a inorganic ion homeostasis; is a multicellular organismal-level chemical homeostasis
